Organism: Homo sapiens
Source: GeneSigDB
Tissue: Lymphoma
Study organism: Human
Platform: Custom cDNA Array
Source paper: PMID 12472567, Table51

Genes (17):
- CD5 (CD5 molecule)
- CD6 (CD6 molecule)
- MME (membrane metalloendopeptidase)
- CXCL9 (C-X-C motif chemokine ligand 9)
- GRN (granulin precursor)
- CCL21 (C-C motif chemokine ligand 21)
- MLLT6 (MLLT6, PHD finger containing)
- RGS2 (regulator of G protein signaling 2)
- RGS1 (regulator of G protein signaling 1)
- GPR183 (G protein-coupled receptor 183)
- ADA (adenosine deaminase)
- TCF7 (transcription factor 7)
- ANXA2 (annexin A2)
- CEACAM3 (CEA cell adhesion molecule 3)
- CX3CR1 (C-X3-C motif chemokine receptor 1)
- GZMK (granzyme K)
- CCND1 (cyclin D1)

Signature: Lymphoma_Zhu02_18genes
Table V. Genes deregulated in both common and blastoid variant MCL.
